Lycalopex griseus: curated Gene Ontology annotations
Source: UniProt-GOA
Evidence codes: ISS sequence or structural similarity

cytochrome-c oxidase activity (molecular function, GO:0004129)
- MT-CO2 (Cytochrome c oxidase subunit 2): enables, ISS; contributes to, ISS

mitochondrial inner membrane (cellular component, GO:0005743)
- MT-CO2: located in, ISS

respiratory chain complex IV (cellular component, GO:0045277)
- MT-CO2: part of, ISS
